Organism: Caenorhabditis elegans
Source: Alliance of Genome Resources curated wild-type expression

Genes expressed here (47):
- acr-5 (Acetylcholine receptor subunit alpha-type acr-5): (Nematoda Life Stage, in situ reporter) PMID:33378642
- lgc-38 (Gamma-aminobutyric acid receptor subunit beta): (Nematoda Life Stage, in situ reporter) PMID:27740909
- php-3 (Homeobox protein php-3): (Nematoda Life Stage, expression assay) PMID:35226663; (L4 larva Ce, expression assay) PMID:32814896
- flp-34 (FMRF-Like Peptide): (Nematoda Life Stage, in situ reporter) PMID:32576621
- ceh-48 (One cut domain family member): (L4 larva Ce, in situ reporter) PMID:32814896
- srm-1 (Serpentine Receptor, class M): (Nematoda Life Stage, in situ reporter) PMID:29293491
- ser-2 (G-protein coupled receptors family 1 profile domain-containing protein;Tyramine receptor Ser-2): (Nematoda Life Stage, in situ reporter) PMID:33378642
- ceh-89 (Homeodomain-only protein): (L4 larva Ce, expression assay) PMID:32814896
- dop-1 (Dopamine receptor 1): (Nematoda Life Stage, in situ reporter) PMID:14568548
- ceh-41 (Homeobox domain-containing protein): (L4 larva Ce, in situ reporter) PMID:32814896
- ceh-30 (Homeobox protein ceh-30): (L4 larva Ce, in situ reporter) PMID:32814896
- odr-2 (Homolog of Odr-2 (Two);Protein quiver;Protein sleepless): (Nematoda Life Stage, in situ reporter) PMID:11139503
- ppk-3 (1-phosphatidylinositol-3-phosphate 5-kinase): (Nematoda Life Stage, in situ reporter) PMID:17612406
- ceh-82 (Homeobox domain-containing protein): (L4 larva Ce, in situ reporter) PMID:32814896
- inx-7 (Innexin;Innexin-7): (Nematoda Life Stage, in situ reporter) PMID:19621339
- ceh-44 (Homeobox protein cut-like ceh-44): (L4 larva Ce, expression assay) PMID:32814896
- daf-1 (Cell surface receptor daf-1): (Nematoda Life Stage, in situ reporter) PMID:10887089
- unc-47 (Vesicular GABA transporter): (Nematoda Life Stage, in situ reporter) PMID:27740909
- cho-1 (High-affinity choline transporter 1): (Nematoda Life Stage, in situ reporter) PMID:26705699; (Nematoda Life Stage, in situ reporter) PMID:33378642
- inx-13 (Innexin): (Nematoda Life Stage, in situ reporter) PMID:19621339
- ceh-38 (Homeobox protein ceh-38;One cut domain family member): (L4 larva Ce, in situ reporter) PMID:32814896
- ceh-21 (Homeobox protein ceh-21): (L4 larva Ce, in situ reporter) PMID:32814896
- nob-1 (Homeobox protein nob-1): (Nematoda Life Stage, in situ reporter) PMID:35226663; (L4 larva Ce, in situ reporter) PMID:32814896
- exc-7 (RRM domain-containing protein): (newly molted young adult hermaphrodite Ce, expression assay) PMID:32550450
- exc-9 (Cysteine-rich protein 1): (Nematoda Life Stage, in situ reporter) PMID:18384766
- srx-113 (7TM GPCR serpentine receptor class x (Srx) domain-containing protein): (Nematoda Life Stage, in situ reporter) PMID:33378642
- unc-9 (Innexin;Innexin unc-9): (Nematoda Life Stage, in situ reporter) PMID:19621339
- flp-14 (KHEYLRF-amide 4): (Nematoda Life Stage, in situ reporter) PMID:27855782
- lin-41 (Protein lin-41): (Nematoda Life Stage, expression assay) PMID:35622497
- unc-53 (Adapter protein unc-53;Calponin-homology (CH) domain-containing protein): (Nematoda Life Stage, in situ reporter) PMID:12091307
- ceh-39 (Homeobox protein ceh-39): (L4 larva Ce, in situ reporter) PMID:32814896
- syg-2 (Nephrin;Synaptogenesis protein syg-2): (Nematoda Life Stage, in situ reporter) PMID:19341471
- lad-2 (Ig-like domain-containing protein;Neuroglian): (Nematoda Life Stage, immunohistochemistry) PMID:18195110; (Nematoda Life Stage, in situ reporter) PMID:18195110; 1 more
- ceh-88 (Homeobox domain-containing protein): (L4 larva Ce, in situ reporter) PMID:32814896
- gcy-35 (Guanylate cyclase domain-containing protein;Soluble guanylate cyclase gcy-35): (Nematoda Life Stage, in situ reporter) PMID:15203005; (Nematoda Life Stage, in situ reporter) PMID:33378642; 1 more
- unc-17 (Vesicular acetylcholine transporter unc-17): (Nematoda Life Stage, in situ reporter) PMID:26705699
- ceh-74 (Homeobox domain-containing protein): (L4 larva Ce, in situ reporter) PMID:32814896
- unc-86 (Transcription factor unc-86): (Nematoda Life Stage, in situ reporter) PMID:33378642; (Nematoda Life Stage, immunohistochemistry) PMID:2257628; 1 more
- ahr-1 (Aryl hydrocarbon receptor protein 1): (Nematoda Life Stage, in situ reporter) PMID:15136141
- egl-2 (Potassium voltage-gated channel protein eag): (Nematoda Life Stage, in situ reporter) PMID:10559392
- unc-32 (V-type proton ATPase 116 kDa subunit a 1): (Nematoda Life Stage, in situ reporter) PMID:11110798
- ceh-18 (Homeobox protein ceh-18;POU domain protein): (L4 larva Ce, in situ reporter) PMID:32814896
- srg-31 (Serpentine receptor class gamma-31): (Nematoda Life Stage, in situ reporter) PMID:29293491
- ceh-100 (Homeobox domain-containing protein): (L4 larva Ce, expression assay) PMID:32814896
- mec-1 (BPTI/Kunitz inhibitor domain-containing protein;CRE-MEC-1 protein;Papilin): (Nematoda Life Stage, in situ reporter) PMID:15572111
- ceh-58 (Homeobox domain-containing protein): (L4 larva Ce, expression assay) PMID:32814896
- lim-4 (LIM/homeobox protein lim-4): (Nematoda Life Stage, in situ reporter) PMID:33378642

Structure: PLNR
Interneuron, associated with PLM
Identifier: WBbt:0004098
Parent terms: is a lumbar right ganglion neuron; is a PLN
